miRNA metabolic process
Homo sapiens, Harmonizome dataset GO Biological Process Annotations 2023

The chemical reactions and pathways involving miRNA, microRNA, a class of single-stranded RNA molecules of about 21-23 nucleotides in length, which regulates gene expression. (Gene Ontology, GO_0010586)

Link: http://amigo.geneontology.org/amigo/term/GO_0010586
Set type: biological process
Association: gene-biological process associations from curated gene annotations
Measurement: association by literature curation

Genes (16):
- BCDIN3D (BCDIN3 domain containing RNA methyltransferase)
- DDX17 (DEAD-box helicase 17)
- DDX5 (DEAD-box helicase 5)
- DICER1 (dicer 1, ribonuclease III)
- DIS3L2 (DIS3 like 3'-5' exoribonuclease 2)
- KHSRP (KH-type splicing regulatory protein)
- LIN28A (lin-28 RNA binding posttranscriptional regulator A)
- LIN28B (lin-28 RNA binding posttranscriptional regulator B)
- PARN (poly(A)-specific ribonuclease)
- SND1 (staphylococcal nuclease and tudor domain containing 1)
- TENT4B (terminal nucleotidyltransferase 4B)
- TRIM71 (tripartite motif containing 71)
- TUT4 (terminal uridylyl transferase 4)
- TUT7 (terminal uridylyl transferase 7)
- XPO5 (exportin 5)
- ZC3H12A (zinc finger CCCH-type containing 12A)
